Disease: Rapidly progressive dementia
Species: Homo sapiens
Database: DisGeNET, all sources
UMLS: C1847651
Class: Mental or Behavioral Dysfunction

Score below 0.1, mostly text-mined (9):
- PRNP (prion protein (Kanno blood group))
- CSF1R (colony stimulating factor 1 receptor)
- CSF2 (colony stimulating factor 2)
- LAMC2 (laminin subunit gamma 2)
- MAPT (microtubule associated protein tau)
- NEFL (neurofilament light chain)
- VCP (valosin containing protein)
- LGI1 (leucine rich glioma inactivated 1)
- C9orf72 (C9orf72-SMCR8 complex subunit)
